Organism: Homo sapiens
Source: Enrichr library Rare Diseases AutoRIF ARCHS4 Predictions
Set type: genes associated with a disease
Resource: https://amp.pharm.mssm.edu/geneshot/

Genes (200):
SLC6A6, GPR132, GBP2, CD68, CXCL8, STX11, ZNF710, SLC11A1, B4GALT5, CD274, CSF2RB, NOD2, HCAR3, GMIP, SOCS3, SAMHD1, C1QC, ZC3H12A, IFI30, MPEG1, LILRB2, AOAH, TRIM25, TREM1, IL27,
CYBB, HCK, RAB35, TLR1, BCL6, ADCY7, DDX60L, ARHGEF11, UNC93B1, GLIPR2, LILRA6, PPP1R18, SQOR, ARRB2, PTPN1, NFKB2, PLBD1, ELF4, CCRL2, SIGLEC1, ARHGAP31, ISY1-RAB43, GRN, CHST11, TLR8,
NFKB1, PLEK, SIRPA, LAMP1, PIK3AP1, PFKFB3, RELB, GPR84, PICALM, CTSZ, NLRC4, ITGAX, RP1-229K20.5, SOD2, LILRB3, OSCAR, MS4A7, VAV1, CASP5, APOBR, NCF2, DOT1L, LITAF, AMPD3, SLC15A3,
CYTH4, TNF, TLN1, IGF2R, IL17RA, TNFRSF1B, KDM6B, PLAUR, TNFAIP2, SPI1, EHBP1L1, BCL3, CTSS, SBNO2, DOCK2, NAMPT, ICAM1, FMNL1, EHD1, PILRA, FGR, IFNGR2, CEBPB, PLXNC1, CLEC4E,
TOM1, C3AR1, ARHGEF2, FCGR2C, CHST15, RNF149, C5AR1, FOSL2, IL1B, VASP, MYO9B, NCKAP1L, MGAT1, PLEKHO2, HK3, ELL, DENND5A, OGFRL1, FPR2, NFAM1, NPL, IL10RA, TRAF1, DHX58, MAN2B1,
TYROBP, ITGAM, NADK, LCP2, MX2, RAB7B, MYO1F, PRKCD, LIPN, MAPKAPK2, SIGLEC9, MCL1, CCR1, HELZ2, ADAM8, ACSL1, LYN, STAB1, IER3, FCGRT, ARAP1, LILRB4, ADGRE2, AQP9, AP5B1,
THEMIS2, BACH1, SLAMF7, GRAMD1A, SLC43A2, ADORA2A, NLRP3, SIRPB1, LAPTM5, N4BP1, MMP19, OSM, CD300LB, TLR2, IL6R, CLEC7A, PSAP, EFHD2, ACOD1, NINJ1, PTPRE, RELT, STK40, TREML4, LILRA1,
GNAI2, TBXAS1, PTAFR, RAPGEF1, LRRC25, ADA2, HCAR2, RNF19B, PIK3R5, PTPRJ, PELI1, PLCB2, GAB2, RASSF2, TYMP, CD14, TCIRG1, CSF1R, OGFR, EMILIN2, CCR5, CD163, TMEM127, TNIP1, IL1RN

Gene set: Oropharyngeal cancer childhood
